Organism: Homo sapiens
Source: ChEA3 tissue library, colon
Content: genes co-expressed with the factor in samples of this tissue

Co-expressed genes (300):
GP6 MOCS3 RPEP4 RP13-672B3.5 KCTD6 ZNF530 SNX22 ZNF529 RP11-503N18.5 RP11-631M21.7 ZNF551 ZNF548 CTD-2521M24.13 CCT6A2P RP11-177B4.1 CSTF2T RP11-646I6.3 RP13-638C3.6 SHISAL2A ACTBP7 ZNF611 ANKRD18DP FER1L5 FAM217A FAM153A
KCTD18 HNRNPA1P30 ZNF599 CCT6A3P ZNF765 ALG10B ZNF813 ZNF559 GVQW1 RPL7L1P10 UBE2FP3 RP11-90P5.1 KRABD4 RRN3P1 RP3-468K18.6 TPM3P9 CTC-412M14.5 EPM2AIP1 C3orf62 RP11-144H23.2 ZNF639 AC138744.2 ZNF525 CCDC39 ITK
WHAMMP2 RP11-64D22.1 TSPAN19 CTD-2651B20.5 ZNF845 ANKRD45 RP11-820K3.3 RPS11P6 ZNF543 CTD-2554C21.2 TSPYL3 CECR7 ZNF616 WDR5B ITPRIPL1 ZFP82 RP11-814E24.3 CARD14 ZNF549 ZNF776 OR7A5 ANKRD30BP2 ZNF614 EXOSC6 FBXW4P1
GFI1B ZFP14 USP15 DNAJC27 RXYLT1 RP11-23J18.1 ZC3H6 LRRK1 TYW5 ZNF470 KTI12 VENTX AOX2P RP11-397P13.7 ZNF304 ZNF281 AC087350.1 CTD-2311M21.2 WHAMMP3 PATL2 PAN3 P2RX5-TAX1BP3 ZNF333 RP11-586D19.1 AC011406.2
VNN3P ZNF621 NLRP12 INSL3 FBXO5 TMEM40 LRRC37A9P AL354822.1 RP11-700F16.2 MKRN3 ZNF101 ACSL6 SLC36A2 TMEM145 COX6B1P5 SLC19A4P GTF2IP11 MPPED2 CFL1P1 ARK2N RP4-756H11.5 GPR83 TPRKBP2 GTF2IP7 CTD-2083E4.5
ZNF615 ZNF626 SRGAP2C CCDC81 RP11-453N18.1 TMEM156 ZNF660 FRMPD3 RP11-627K11.3 NPAP1P3 SPAG17 CTD-3105H18.14 ZNF527 CNGB1 TPTE2P2 RP11-87N3.6 ZFP30 ESR2 RPSAP21 GJC1 ARL17A STMP1 PDE6C CTA-276O3.4 PRDM5
RPS20P31 ZNF264 RP1-168P16.3 FLG2 MAGEA2B AC037482.2 PDILT NIFKP9 BEND6 DNAJB13 ZNF571 RP11-224O19.4 RP11-231P20.5 AC018867.1 ZNF383 HDIP1 AL365202.1 PHF5A GNL2 GNB5 CSPG4P12 ZNF225 C2orf92 RP11-466F5.6 ACP7
RP5-859M6.1 PGBD2 GCSAML TUNAR ZNF90P1 BCORP1 AC074141.3 RP11-602M11.4 ZNF93 CUZD1 AC091180.1 ZNF667 SRSF12 SCART1 SULT1C5P MLANA TPRXL RHD BBIP1 CTC-479C5.12 ZNF154 ATP6V0E1P1 ANKEF1 CCDC38 CD3G
LRP2BP RPGRIP1 RP11-1084A12.1 LINC00680 RP11-39E3.5 HYCC1 CATSPER2P1 ENAM PLEKHD1 C8orf44 TIGD1 RNF222 USP49 PRDM7 CCNYL2 DPRXP1 ZNF350 KCNB1 PDE11A CALM2P2 PTCD2 SLC9A7P1 HNRNPA3P9 SPDYE22P AMN1
RP11-310N16.1 ZNF200 ZNF480 MYO1H CEP135 TBL1X QTRT2 DMAC2L TTC16 CA14 TYW2 UNC80 LETM2 RSKR RP11-15J10.8 AC008810.1 AL135745.1 ABHD17AP3 MTND1P9 CFAP221 SLC47A1 DHODH ZNF738 CYB5R5 CFAP74
CTC-287O8.1 MED17 RP11-430C7.2 KCNA7 ZNF605 RP11-507M3.1 LRRC37BP1 KLRC1 SLC16A10 LASP1NB ALPK1 CCDC30 DHX57 VIRMA SNTN RP11-44F14.1 MIPEPP1 KCNJ14 TCTN2 MDS2 ZNF701 RP11-624J6.2 RPH3A TMEM154 C2orf80
PABPC1P11 NPAP1 ARHGAP15 CNR2 ZNF169 TMC2 SFT2D3 TBCAP3 EID3 AF224669.3 ZNF891 C12orf60 ZNF486 MAPDA SCGB3A2 ZNF675 RP11-515E23.1 FAM161A ZNF180 TTC7B UNC13C SIGLEC15 DYNAP GSTT4 SLC15A2

Transcription factor: ZNF14 (zinc finger protein 14)
